GO0016525 negative regulation of angiogenesis
Rattus norvegicus, miEAA, miRWalk GO mature

microRNAs (3):
- rno-miR-21-5p
- rno-miR-29b-3p
- rno-miR-494-3p
